# PML

Organism: Homo sapiens
Source: Enrichr library Transcription Factor PPIs
Set type: proteins that physically interact with the named protein or belong to its complex

Genes (178):
ADH1B, AGAP3, ANKRD2, ARID3A, ARIH2, ARNT, ATF2, ATR, ATXN3, AURKA, AXIN1, BANP, BCL2, BCL6, CASP8AP2, CCNA1, CCNT1, CDK1, CDK2, CDK6, CDKN2A, CHD4, CHEK2, CHFR, CREBBP,
CSNK1D, CSNK2A1, CSNK2B, CTNNB1, CUL1, CUL3, DAXX, ECT2, EIF3E, EIF4E, ELF4, EP300, EZH2, FAS, FBXO3, FOS, FOXO1, GATA2, GTF2E1, H2AX, HDAC1, HDAC2, HDAC3, HDAC7, HHEX,
HIPK1, HIPK2, HNRNPU, IER3, IKBKE, JUN, KAT5, KLHL20, MAF, MAGEA2, MAP2K4, MAPK1, MAPK11, MAPK14, MAPK3, MAPK7, MDM2, MED16, MED17, MED7, MLIP, MRTO4, MTOR, MXD1, MYB,
MYC, NANOG, NCOR1, NCOR2, NFATC1, NFKB1, NPM1, NR2C1, NR3C1, NR4A1, PAWR, PAXIP1, PCBD2, PIAS1, PIAS2, PIN1, PLAGL1, PLCG1, PLSCR1, POLR2E, POU5F1, PPARG, PSMA3, PSME3, RAD51,
RANBP2, RARA, RB1, RBCK1, RBX1, RELA, RFC4, RNF111, RNF125, RNF4, RPL11, RS1, RUNX1, RUNX2, RUNX3, RXRA, SAP130, SAP25, SATB1, SENP2, SENP6, SETDB1, SF1, SH3GL1, SIAH1,
SIAH2, SIN3A, SIRT1, SKI, SKIL, SKP1, SLC1A2, SMAD2, SMAD3, SMARCA4, SNRNP40, SP1, SP100, SPI1, SRF, SSBP2, STAT3, SUMO1, SUMO2, SUMO3, SUV39H1, SUZ12, SYNE2, TCF4, TDG,
TERF2IP, TERT, TGFBR1, TGFBR2, TGIF1, THRA, TOP2B, TOPBP1, TOPORS, TP53, TP73, TRIM24, TRIM27, TRIM69, UBA2, UBC, UBE2I, UBE2U, UBE3A, UHRF1, USP7, WRN, YAP1, ZBTB16, ZFYVE9,
ZMYM2, ZNF506, ZSCAN21
